AUGTYRO
Homo sapiens, Probes & Drugs

Targets (6):
- ALK (ALK receptor tyrosine kinase): biochemical pActivity 8.06
- JAK2 (Janus kinase 2): biochemical pActivity 10.0
- NTRK1 (neurotrophic receptor tyrosine kinase 1): biochemical pActivity 9.83
- NTRK2 (neurotrophic receptor tyrosine kinase 2): biochemical pActivity 9.36
- NTRK3 (neurotrophic receptor tyrosine kinase 3): biochemical pActivity 9.26
- ROS1 (ROS proto-oncogene 1, receptor tyrosine kinase): biochemical pActivity 9.38
